Snoring 1210
Homo sapiens, Enrichr library UK Biobank GWAS v1

Set type: genes mapped to variants associated with a trait
Resource: https://www.ukbiobank.ac.uk/tag/gwas/

Genes (40):
- ADGRV1 (adhesion G protein-coupled receptor V1)
- ANAPC4 (anaphase promoting complex subunit 4)
- ANKRD10 (ankyrin repeat domain 10)
- AOPEP (aminopeptidase O (putative))
- ATP8A1 (ATPase phospholipid transporting 8A1)
- BCL11B (BCL11 transcription factor B)
- BDNF (brain derived neurotrophic factor)
- CPNE8 (copine 8)
- CRHR1 (corticotropin releasing hormone receptor 1)
- DLEU1 (deleted in lymphocytic leukemia 1)
- DLEU7 (deleted in lymphocytic leukemia 7)
- EYA1 (EYA transcriptional coactivator and phosphatase 1)
- FTO (FTO alpha-ketoglutarate dependent dioxygenase)
- FUNDC2 (FUN14 domain containing 2)
- FXR2 (FMR1 autosomal homolog 2)
- GATA3 (GATA binding protein 3)
- JPT2 (Jupiter microtubule associated homolog 2)
- KANSL1 (KAT8 regulatory NSL complex subunit 1)
- KCNJ16 (potassium inwardly rectifying channel subfamily J member 16)
- LMO4 (LIM domain only 4)
- MSRB3 (methionine sulfoxide reductase B3)
- NCKIPSD (NCK interacting protein with SH3 domain)
- NFE2L1 (NFE2 like bZIP transcription factor 1)
- NR4A2 (nuclear receptor subfamily 4 group A member 2)
- OXCT2 (3-oxoacid CoA-transferase 2)
- PATJ (PATJ crumbs cell polarity complex component)
- PEX2 (peroxisomal biogenesis factor 2)
- PITX1 (paired like homeodomain 1)
- POC5 (POC5 centriolar protein)
- PTBP2 (polypyrimidine tract binding protein 2)
- PTGES3 (prostaglandin E synthase 3)
- ROBO2 (roundabout guidance receptor 2)
- RTN4RL1 (reticulon 4 receptor like 1)
- SIM1 (SIM bHLH transcription factor 1)
- SOX5 (SRY-box transcription factor 5)
- STK33 (serine/threonine kinase 33)
- STX4 (syntaxin 4)
- TRAM1 (translocation associated membrane protein 1)
- WNT3 (Wnt family member 3)
- XKR9 (XK related 9)
